# intestinal epithelial cell development (GO:0060576)

Organism: Rattus norvegicus
Source: miEAA, GO Annotations indirect mature

microRNAs (3):
rno-miR-145-5p, rno-miR-17-5p, rno-miR-31a-5p
